Gene list: protein tyrosine phosphatase activity
Species: Homo sapiens
Database: Harmonizome dataset GO Molecular Function Annotations 2023
Description: Catalysis of the reaction: protein tyrosine phosphate + H2O = protein tyrosine + phosphate. (Gene Ontology, GO_0004725)
Link: http://amigo.geneontology.org/amigo/term/GO:0004725
Set type: molecular function
Association: gene-molecular function associations from curated gene annotations
Measurement: association by literature curation

Genes (77):
- ACP1 (acid phosphatase 1)
- ACP4 (acid phosphatase 4)
- CDC14B (cell division cycle 14B)
- CDC25A (cell division cycle 25A)
- CDC25B (cell division cycle 25B)
- CDC25C (cell division cycle 25C)
- CDKN3 (cyclin dependent kinase inhibitor 3)
- DUSP1 (dual specificity phosphatase 1)
- DUSP10 (dual specificity phosphatase 10)
- DUSP11 (dual specificity phosphatase 11)
- DUSP15 (dual specificity phosphatase 15)
- DUSP16 (dual specificity phosphatase 16)
- DUSP18 (dual specificity phosphatase 18)
- DUSP2 (dual specificity phosphatase 2)
- DUSP21 (dual specificity phosphatase 21)
- DUSP22 (dual specificity phosphatase 22)
- DUSP3 (dual specificity phosphatase 3)
- DUSP4 (dual specificity phosphatase 4)
- DUSP5 (dual specificity phosphatase 5)
- DUSP6 (dual specificity phosphatase 6)
- DUSP7 (dual specificity phosphatase 7)
- DUSP8 (dual specificity phosphatase 8)
- DUSP9 (dual specificity phosphatase 9)
- EYA1 (EYA transcriptional coactivator and phosphatase 1)
- EYA2 (EYA transcriptional coactivator and phosphatase 2)
- EYA3 (EYA transcriptional coactivator and phosphatase 3)
- EYA4 (EYA transcriptional coactivator and phosphatase 4)
- HACD2 (3-hydroxyacyl-CoA dehydratase 2)
- MTMR3 (myotubularin related protein 3)
- MTMR6 (myotubularin related protein 6)
- MTMR7 (myotubularin related protein 7)
- PGPEP1 (pyroglutamyl-peptidase I)
- PPP2CA (protein phosphatase 2 catalytic subunit alpha)
- PTEN (phosphatase and tensin homolog)
- PTK2 (protein tyrosine kinase 2)
- PTP4A1 (protein tyrosine phosphatase 4A1)
- PTP4A2 (protein tyrosine phosphatase 4A2)
- PTP4A3 (protein tyrosine phosphatase 4A3)
- PTPN1 (protein tyrosine phosphatase non-receptor type 1)
- PTPN11 (protein tyrosine phosphatase non-receptor type 11)
- PTPN12 (protein tyrosine phosphatase non-receptor type 12)
- PTPN13 (protein tyrosine phosphatase non-receptor type 13)
- PTPN14 (protein tyrosine phosphatase non-receptor type 14)
- PTPN18 (protein tyrosine phosphatase non-receptor type 18)
- PTPN2 (protein tyrosine phosphatase non-receptor type 2)
- PTPN20 (protein tyrosine phosphatase non-receptor type 20)
- PTPN21 (protein tyrosine phosphatase non-receptor type 21)
- PTPN22 (protein tyrosine phosphatase non-receptor type 22)
- PTPN23 (protein tyrosine phosphatase non-receptor type 23)
- PTPN3 (protein tyrosine phosphatase non-receptor type 3)
- PTPN4 (protein tyrosine phosphatase non-receptor type 4)
- PTPN5 (protein tyrosine phosphatase non-receptor type 5)
- PTPN6 (protein tyrosine phosphatase non-receptor type 6)
- PTPN7 (protein tyrosine phosphatase non-receptor type 7)
- PTPN9 (protein tyrosine phosphatase non-receptor type 9)
- PTPRA (protein tyrosine phosphatase receptor type A)
- PTPRB (protein tyrosine phosphatase receptor type B)
- PTPRC (protein tyrosine phosphatase receptor type C)
- PTPRD (protein tyrosine phosphatase receptor type D)
- PTPRE (protein tyrosine phosphatase receptor type E)
- PTPRF (protein tyrosine phosphatase receptor type F)
- PTPRG (protein tyrosine phosphatase receptor type G)
- PTPRH (protein tyrosine phosphatase receptor type H)
- PTPRJ (protein tyrosine phosphatase receptor type J)
- PTPRK (protein tyrosine phosphatase receptor type K)
- PTPRM (protein tyrosine phosphatase receptor type M)
- PTPRN (protein tyrosine phosphatase receptor type N)
- PTPRN2 (protein tyrosine phosphatase receptor type N2)
- PTPRO (protein tyrosine phosphatase receptor type O)
- PTPRR (protein tyrosine phosphatase receptor type R)
- PTPRS (protein tyrosine phosphatase receptor type S)
- PTPRT (protein tyrosine phosphatase receptor type T)
- PTPRU (protein tyrosine phosphatase receptor type U)
- PTPRZ1 (protein tyrosine phosphatase receptor type Z1)
- TIMM50 (translocase of inner mitochondrial membrane 50)
- TNS2 (tensin 2)
- UBASH3B (ubiquitin associated and SH3 domain containing B)
